Cell type: Ionocyte cell, Trachea
Species: Mus musculus
Database: CellMarker 2.0
Cell Ontology: CL:0005006
Papers: A revised airway epithelial hierarchy includes CFTR-expressing ionocytes. Nature 2018 (PMID 30069044) | A single-cell atlas of the airway epithelium reveals the CFTR-rich pulmonary ionocyte. Nature 2018 (PMID 30069046)
Tissue: Trachea
Condition: normal

Marker genes (110):
- 4833439L19Rik (RIKEN cDNA 4833439L19 gene): single-cell sequencing (PMID 30069046)
- A430033K04Rik (RIKEN cDNA A430033K04 gene): single-cell sequencing (PMID 30069046)
- Ace (angiotensin I converting enzyme): single-cell sequencing (PMID 30069046)
- Acss1 (acyl-CoA synthetase short-chain family member 1): single-cell sequencing (PMID 30069046)
- Adcy5 (adenylate cyclase 5): single-cell sequencing (PMID 30069046)
- Adgrf5 (adhesion G protein-coupled receptor F5): single-cell sequencing (PMID 30069046)
- Ak6 (adenylate kinase 6): single-cell sequencing (PMID 30069046)
- Akt2 (Akt serine/threonine kinase 2): single-cell sequencing (PMID 30069046)
- Aplp2 (amyloid beta precursor-like protein 2): single-cell sequencing (PMID 30069046)
- Ascl3 (achaete-scute family bHLH transcription factor 3): single-cell sequencing (PMID 30069044, 30069046)
- Asgr1 (asialoglycoprotein receptor 1): single-cell sequencing (PMID 30069044, 30069046)
- Atp5mj (ATP synthase membrane subunit j): reported as 2010107E04Rik; single-cell sequencing (PMID 30069046)
- Atp5pf (ATP synthase peripheral stalk subunit F6): single-cell sequencing (PMID 30069046)
- Atp6ap2 (ATPase, H+ transporting, lysosomal accessory protein 2): single-cell sequencing (PMID 30069046)
- Atp6v0b (ATPase, H+ transporting, lysosomal V0 subunit B): single-cell sequencing (PMID 30069046)
- Atp6v0c (ATPase, H+ transporting, lysosomal V0 subunit C): single-cell sequencing (PMID 30069046)
- Atp6v0d2 (ATPase, H+ transporting, lysosomal V0 subunit D2): single-cell sequencing (PMID 30069044, 30069046)
- Atp6v1a (ATPase, H+ transporting, lysosomal V1 subunit A): single-cell sequencing (PMID 30069046)
- Atp6v1b1 (ATPase, H+ transporting, lysosomal V1 subunit B1): single-cell sequencing (PMID 30069046)
- Atp6v1c2 (ATPase, H+ transporting, lysosomal V1 subunit C2): single-cell sequencing (PMID 30069046)
- Atp6v1d (ATPase, H+ transporting, lysosomal V1 subunit D): single-cell sequencing (PMID 30069046)
- Atp6v1e1 (ATPase, H+ transporting, lysosomal V1 subunit E1): single-cell sequencing (PMID 30069044, 30069046)
- Atp7a (ATPase, copper transporting, alpha polypeptide): single-cell sequencing (PMID 30069046)
- Blcap (bladder cancer associated protein): single-cell sequencing (PMID 30069046)
- Blnk (B cell linker): single-cell sequencing (PMID 30069046)
- Ccpg1 (cell cycle progression 1): single-cell sequencing (PMID 30069046)
- Cd59a (CD59a antigen): single-cell sequencing (PMID 30069046)
- Cd81 (CD81 antigen): single-cell sequencing (PMID 30069044, 30069046)
- Cdkn1c (cyclin dependent kinase inhibitor 1C): single-cell sequencing (PMID 30069046)
- Cftr (CF transmembrane conductance regulator): single-cell sequencing (PMID 30069044, 30069046)
- Clcnkb (chloride channel, voltage-sensitive Kb): single-cell sequencing (PMID 30069046)
- Coch (cochlin): single-cell sequencing (PMID 30069046)
- Col18a1 (collagen, type XVIII, alpha 1): single-cell sequencing (PMID 30069046)
- Colec12 (collectin sub-family member 12): single-cell sequencing (PMID 30069046)
- Cox6c (cytochrome c oxidase subunit 6C): single-cell sequencing (PMID 30069046)
- Cpxm2 (carboxypeptidase X, M14 family member 2): single-cell sequencing (PMID 30069046)
- Cttnbp2 (cortactin binding protein 2): single-cell sequencing (PMID 30069046)
- Deptor (DEP domain containing MTOR-interacting protein): single-cell sequencing (PMID 30069046)
- Eeig1 (estrogen-induced osteoclastogenesis regulator 1): single-cell sequencing (PMID 30069046)
- Elob (elongin B): reported as Tceb2; single-cell sequencing (PMID 30069046)
- Emc6 (ER membrane protein complex subunit 6): single-cell sequencing (PMID 30069046)
- Fam243 (family with sequence similarity 243): reported as 4930563D23Rik; single-cell sequencing (PMID 30069046)
- Fkbp5 (FK506 binding protein 5): single-cell sequencing (PMID 30069046)
- Foxi1 (forkhead box I1): single-cell sequencing (PMID 30069044, 30069046)
- Gadd45a (growth arrest and DNA-damage-inducible 45 alpha): single-cell sequencing (PMID 30069046)
- Galnt13 (polypeptide N-acetylgalactosaminyltransferase 13): single-cell sequencing (PMID 30069046)
- Glmp (glycosylated lysosomal membrane protein): single-cell sequencing (PMID 30069046)
- Gm16089 (predicted gene 16089): single-cell sequencing (PMID 30069046)
- Gm5457 (predicted pseudogene 5457): single-cell sequencing (PMID 30069046)
- Gm8113 (predicted gene 8113): single-cell sequencing (PMID 30069046)
- Gm9790 (predicted gene 9790): single-cell sequencing (PMID 30069046)
- Gnas (GNAS complex locus): single-cell sequencing (PMID 30069044, 30069046)
- Gng4 (guanine nucleotide binding protein (G protein), gamma 4): single-cell sequencing (PMID 30069046)
- Gpr183 (G protein-coupled receptor 183): single-cell sequencing (PMID 30069046)
- Gpr35 (G protein-coupled receptor 35): single-cell sequencing (PMID 30069046)
- Hacd3 (3-hydroxyacyl-CoA dehydratase 3): single-cell sequencing (PMID 30069046)
- Hexb (hexosaminidase B): single-cell sequencing (PMID 30069046)
- Iqgap1 (IQ motif containing GTPase activating protein 1): single-cell sequencing (PMID 30069044, 30069046)
- Itih5 (inter-alpha-trypsin inhibitor, heavy chain 5): single-cell sequencing (PMID 30069046)
- Kcnc4 (potassium voltage gated channel, Shaw-related subfamily, member 4): single-cell sequencing (PMID 30069046)
- Kcnma1 (potassium large conductance calcium-activated channel, subfamily M, alpha member 1): single-cell sequencing (PMID 30069046)
- Kit (Kit proto-oncogene receptor tyrosine kinase): single-cell sequencing (PMID 30069046)
- Ldhb (lactate dehydrogenase B): single-cell sequencing (PMID 30069044, 30069046)
- Lyz1 (lysozyme 1): single-cell sequencing (PMID 30069046)
- Lyz2 (lysozyme 2): single-cell sequencing (PMID 30069046)
- Moxd1 (monooxygenase, DBH-like 1): single-cell sequencing (PMID 30069044, 30069046)
- Muc20 (mucin 20): single-cell sequencing (PMID 30069046)
- Nrip3 (nuclear receptor interacting protein 3): single-cell sequencing (PMID 30069046)
- Ogdh (oxoglutarate (alpha-ketoglutarate) dehydrogenase (lipoamide)): single-cell sequencing (PMID 30069046)
- P2ry14 (purinergic receptor P2Y, G-protein coupled, 14): single-cell sequencing (PMID 30069044, 30069046)
- Pam (peptidylglycine alpha-amidating monooxygenase): single-cell sequencing (PMID 30069046)
- Parm1 (prostate androgen-regulated mucin-like protein 1): single-cell sequencing (PMID 30069044, 30069046)
- Pde1c (phosphodiesterase 1C): single-cell sequencing (PMID 30069046)
- Pdlim3 (PDZ and LIM domain 3): single-cell sequencing (PMID 30069046)
- Pfkp (phosphofructokinase, platelet): single-cell sequencing (PMID 30069046)
- Phlda1 (pleckstrin homology like domain, family A, member 1): single-cell sequencing (PMID 30069046)
- Plcg2 (phospholipase C, gamma 2): single-cell sequencing (PMID 30069046)
- Plekhs1 (pleckstrin homology domain containing S1): single-cell sequencing (PMID 30069046)
- Plxna4 (plexin A4): single-cell sequencing (PMID 30069046)
- Pnpla2 (patatin-like phospholipase domain containing 2): single-cell sequencing (PMID 30069046)
- Pparg (peroxisome proliferator activated receptor gamma): single-cell sequencing (PMID 30069046)
- Ppp2r5a (protein phosphatase 2, regulatory subunit B', alpha): single-cell sequencing (PMID 30069046)
- Pradc1 (protease-associated domain containing 1): single-cell sequencing (PMID 30069046)
- Prelid3b (PRELI domain containing 3B): reported as Slmo2; single-cell sequencing (PMID 30069046)
- Prr18 (proline rich 18): single-cell sequencing (PMID 30069046)
- Prss8 (serine protease 8 (prostasin)): single-cell sequencing (PMID 30069046)
- Rasa4 (RAS p21 protein activator 4): single-cell sequencing (PMID 30069046)
- Rasd1 (RAS, dexamethasone-induced 1): single-cell sequencing (PMID 30069044, 30069046)
- Raver2 (ribonucleoprotein, PTB-binding 2): single-cell sequencing (PMID 30069046)
- Rbpms (RNA binding protein gene with multiple splicing): single-cell sequencing (PMID 30069044, 30069046)
- RP23-27H19.7: single-cell sequencing (PMID 30069046)
- Rragd (Ras-related GTP binding D): single-cell sequencing (PMID 30069046)
- S100a1 (S100 calcium binding protein A1): single-cell sequencing (PMID 30069046)
- Sdk1 (sidekick cell adhesion molecule 1): single-cell sequencing (PMID 30069046)
- Sh3bgrl2 (SH3 domain binding glutamic acid-rich protein like 2): single-cell sequencing (PMID 30069046)
- Sipa1l2 (signal-induced proliferation-associated 1 like 2): single-cell sequencing (PMID 30069046)
- Slc12a2 (solute carrier family 12, member 2): single-cell sequencing (PMID 30069044, 30069046)
- Slc27a2 (solute carrier family 27 (fatty acid transporter), member 2): single-cell sequencing (PMID 30069046)
- Slc9a4 (solute carrier family 9 (sodium/hydrogen exchanger), member 4): single-cell sequencing (PMID 30069046)
- Smbd1 (somatomedin B domain containing 1): reported as Gm933; single-cell sequencing (PMID 30069044, 30069046)
- Sox4 (SRY (sex determining region Y)-box 4): single-cell sequencing (PMID 30069046)
- St14 (suppression of tumorigenicity 14 (colon carcinoma)): single-cell sequencing (PMID 30069046)
- Stap1 (signal transducing adaptor family member 1): single-cell sequencing (PMID 30069044, 30069046)
- Syn2 (synapsin II): single-cell sequencing (PMID 30069046)
- Tfcp2l1 (transcription factor CP2-like 1): single-cell sequencing (PMID 30069044, 30069046)
- Tmem9b (TMEM9 domain family, member B): single-cell sequencing (PMID 30069046)
- Tmprss13 (transmembrane protease, serine 13): single-cell sequencing (PMID 30069046)
- Txndc5 (thioredoxin domain containing 5): single-cell sequencing (PMID 30069046)
- Uqcrb (ubiquinol-cytochrome c reductase binding protein): single-cell sequencing (PMID 30069046)
- Zfp975 (zinc finger protein 975): reported as Gm5595; single-cell sequencing (PMID 30069046)
